PMC3102668-pone.0019774.s021.xls-LT7 Vs LT6-down Regulation-Pig Gene Symbol
Homo sapiens, Enrichr library Rummagene signatures

Study: PMC3102668
Set type: gene sets mined from supplementary tables of open-access papers
Resource: https://rummagene.com/

Labelled down (64):
- FOXO1 (forkhead box O1)
- PSMB7 (proteasome 20S subunit beta 7)
- MAOA (monoamine oxidase A)
- MAPKAPK5 (MAPK activated protein kinase 5)
- LDHB (lactate dehydrogenase B)
- ATP1A1 (ATPase Na+/K+ transporting subunit alpha 1)
- HSPA5 (heat shock protein family A (Hsp70) member 5)
- PPP2R1A (protein phosphatase 2 scaffold subunit Aalpha)
- HSP90AB1 (heat shock protein 90 alpha family class B member 1)
- COL5A1 (collagen type V alpha 1 chain)
- IKBKG (inhibitor of nuclear factor kappa B kinase regulatory subunit gamma)
- PPP1CB (protein phosphatase 1 catalytic subunit beta)
- ATP6V1H (ATPase H+ transporting V1 subunit H)
- SERPINE1 (serpin family E member 1)
- UCHL1 (ubiquitin C-terminal hydrolase L1)
- RPS20 (ribosomal protein S20)
- HADHA (hydroxyacyl-CoA dehydrogenase trifunctional multienzyme complex subunit alpha)
- PSMC5 (proteasome 26S subunit, ATPase 5)
- RPS29 (ribosomal protein S29)
- ATP5F1A (ATP synthase F1 subunit alpha)
- SEPHS2 (selenophosphate synthetase 2)
- DLST (dihydrolipoamide S-succinyltransferase)
- ARAF (A-Raf proto-oncogene, serine/threonine kinase)
- KEAP1 (kelch like ECH associated protein 1)
- JAK1 (Janus kinase 1)
- CFL2 (cofilin 2)
- MAGED1 (MAGE family member D1)
- TFAM (transcription factor A, mitochondrial)
- PPP1R3C (protein phosphatase 1 regulatory subunit 3C)
- PSMA4 (proteasome 20S subunit alpha 4)
- SOD2 (superoxide dismutase 2)
- GADD45A (growth arrest and DNA damage inducible alpha)
- MEF2C (myocyte enhancer factor 2C)
- CD81 (CD81 molecule)
- VCL (vinculin)
- HSP90AB3P (heat shock protein 90 alpha family class B member 3, pseudogene)
- AHCY (adenosylhomocysteinase)
- HPRT1 (hypoxanthine phosphoribosyltransferase 1)
- CACNG1 (calcium voltage-gated channel auxiliary subunit gamma 1)
- DAD1 (defender against cell death 1)
- FMO1 (flavin containing dimethylaniline monoxygenase 1)
- RPN1 (ribophorin I)
- GLUL (glutamate-ammonia ligase)
- QDPR (quinoid dihydropteridine reductase)
- MYH2 (myosin heavy chain 2)
- HSD17B4 (hydroxysteroid 17-beta dehydrogenase 4)
- PCK2 (phosphoenolpyruvate carboxykinase 2, mitochondrial)
- PDXK (pyridoxal kinase)
- THBS1 (thrombospondin 1)
- TNC (tenascin C)
- RPL14 (ribosomal protein L14)
- YWHAZ (tyrosine 3-monooxygenase/tryptophan 5-monooxygenase activation protein zeta)
- GANAB (glucosidase II alpha subunit)
- GPX1 (glutathione peroxidase 1)
- ACLY (ATP citrate lyase)
- CAMK2D (calcium/calmodulin dependent protein kinase II delta)
- FABP3 (fatty acid binding protein 3)
- VCAM1 (vascular cell adhesion molecule 1)
- ATF4 (activating transcription factor 4)
- ADSL (adenylosuccinate lyase)
- HSPA1A (heat shock protein family A (Hsp70) member 1A)
- PPP2CA (protein phosphatase 2 catalytic subunit alpha)
- MMP2 (matrix metallopeptidase 2)
- UGP2 (UDP-glucose pyrophosphorylase 2)
